mitochondrial translational initiation (GO:0070124)
Mus musculus, miEAA, GO Annotations indirect mature

microRNAs (9):
mmu-miR-295-3p, mmu-miR-3084-3p, mmu-miR-302b-3p, mmu-miR-105, mmu-miR-302a-3p, mmu-miR-291a-3p, mmu-miR-302d-3p, mmu-miR-294-3p, mmu-miR-541-5p
